# positive regulation of protein localization to cell surface

Organism: Caenorhabditis elegans
Source: Gene Ontology annotations
Aspect: biological process
Evidence codes: IDA direct assay

Any process that activates or increases the frequency, rate or extent of protein localization to the cell surface.

Genes annotated directly (2):
- wdr-20 (WD repeat-containing protein 20 homolog;WD_REPEATS_REGION domain-containing protein): involved in, IDA (has input glr-1; occurs in neuron; has input wdr-48) PMID:24356955
- wdr-48 (WD repeat-containing protein 48 homolog): involved in, IDA (has input glr-1; occurs in neuron; has input wdr-20) PMID:24356955

Identifier: GO:2000010
Synonyms: positive regulation of protein localisation at cell surface; positive regulation of protein localization at cell surface
Parent terms: is a positive regulation of protein localization; is a regulation of protein localization to cell surface
Regulates: positively regulates protein localization to cell surface
